GeneRIF Biological Term Annotations
Organism: Homo sapiens
Source: Harmonizome
Statements describing functions of genes distilled from biomedical publications

GATA4, MAPK14 (p38gata4)
CD52, KIT, MYD88 (lymphoplasmacytic)
JUN, NFKB1, PPP1CA (pp1associated)
P2RX7, P2RY12 (purinoreceptor)
MT-CO1, MT-ND3 (partialis)
CAMP, POU5F1, SLC22A1, SLC22A2 (fluoroquinolone)
ITGA11, ITGB1 (alpha11)
BHMT, BHMT2, PCYT1A (pcyt1a; phosphate cytidylyltransferase 1, choline, alpha.  (NCBI Entrez Gene Database, 5130))
ABCB1, APOA1, CYP3A5, PRKN (paris)
HELT, SLC4A1, TCN1 (trout)
HELT, TCN1 (rainbow)
CDKN2A, PTGES, PTGS2 (pscassociated)
CSH2, HSPE1 (cpn10)
FOXN1, MIR18B, MIR518B, RAP1B (mir518b)
ADAMTS1, CCR7 (thrombosed)
EYA1, SALL1, TCOF1 (goldenhar)
CFL1, DSTN (destrin)
AKAP13, BNIP2, BNIPL, PRUNE2, RHOA (bch)
MIR142, MIR145, MIR155, MIR223 (mir1425p)
ADORA2A, MIR1-1, MIR15A, MIR16-1, MIR214 (mirna16)
CAPN1, CAPN2 (uterovaginal)
CYP27A1, NR1H4 (cerebrotendinous)
TENT2, TUT4, TUT7 (tut2)
AIRE, DSG1, GMEB1, MON1B (sand)
ADAR, ADARB1, DVL1P1 (dsh)
ADRB2, CYP11B2, GP6, KCNH2, SCN5A (electrocardiogram; Recording of the moment-to-moment electromotive forces of the HEART as projected onto various sites on the body's surface, delineated as a scalar function of time. The recording is monitored by a tracing on slow moving chart paper or by observing it on a cardioscope, which is a CATHODE RAY TUBE DISPLAY. (Experimental Factor Ontology, EFO_0004327))
ACE, AGER, AGTR1, GREM1, NOS3 (renoprotective)
MID1, MTOR (opitz)
APBB1IP, ITGA2B, ITGB3, PLCG1, RAP1A, SKAP1 (riam)
CHGA, PPARGC1A, TCFL5, UCHL1, USF1 (cha)
